Organism: Homo sapiens
Source: Enrichr library Virus-Host PPI P-HIPSTer 2020
Set type: human proteins that interact, or are predicted to interact, with a virus or viral protein
Resource: http://phipster.org/

Genes (33):
- HSP90AB1 (heat shock protein 90 alpha family class B member 1)
- ESR1 (estrogen receptor 1)
- YWHAE (tyrosine 3-monooxygenase/tryptophan 5-monooxygenase activation protein epsilon)
- DUT (deoxyuridine triphosphatase)
- VCAM1 (vascular cell adhesion molecule 1)
- SFN (stratifin)
- BAG3 (BAG cochaperone 3)
- YWHAQ (tyrosine 3-monooxygenase/tryptophan 5-monooxygenase activation protein theta)
- YWHAZ (tyrosine 3-monooxygenase/tryptophan 5-monooxygenase activation protein zeta)
- FN1 (fibronectin 1)
- PFAS (phosphoribosylformylglycinamidine synthase)
- ARHGEF4 (Rho guanine nucleotide exchange factor 4)
- SQSTM1 (sequestosome 1)
- TP53 (tumor protein p53)
- ERVK-9 (endogenous retrovirus group K member 9)
- NPM1 (nucleophosmin 1)
- SUMO2 (small ubiquitin like modifier 2)
- YWHAB (tyrosine 3-monooxygenase/tryptophan 5-monooxygenase activation protein beta)
- EP300 (EP300 lysine acetyltransferase)
- YWHAH (tyrosine 3-monooxygenase/tryptophan 5-monooxygenase activation protein eta)
- ATM (ATM serine/threonine kinase)
- GRB2 (growth factor receptor bound protein 2)
- SRC (SRC proto-oncogene, non-receptor tyrosine kinase)
- YWHAG (tyrosine 3-monooxygenase/tryptophan 5-monooxygenase activation protein gamma)
- ITGA4 (integrin subunit alpha 4)
- LILRB2 (leukocyte immunoglobulin like receptor B2)
- ATP1B1 (ATPase Na+/K+ transporting subunit beta 1)
- B2M (beta-2-microglobulin)
- KIR3DS1 (killer cell immunoglobulin like receptor, three Ig domains and short cytoplasmic tail 1)
- LILRB1 (leukocyte immunoglobulin like receptor B1)
- STAT1 (signal transducer and activator of transcription 1)
- STAT3 (signal transducer and activator of transcription 3)
- UBC (ubiquitin C)

Gene list: Human adenovirus 67 E4 ORF1
